Organism: Rattus norvegicus
Source: miEAA, GO Annotations indirect mature

microRNAs (1):
rno-miR-1-3p

microRNA set: peptide hormone binding (GO:0017046)
